Organism: Homo sapiens
Source: Harmonizome dataset DisGeNET Gene-Disease Associations
Set type: disease
Association: gene-disease associations curated from genetic association studies
Measurement: genetic association by data aggregation from genome-wide association and other genetic association studies

Genes (29):
FN1 PCBP4 BCR APC EIF4E CREBBP SOCS1 RUNX1 DAPK1 MSH2 PAG1 CYP3A4 MLH1 MPO RUNX1T1 CLCA2 KMT2A PRDM2 SEPTIN9 OPN1LW TP53 EPS15 NCKIPSD PRG4 FLT3
FHIT TOP2A MGMT TOP2B

Gene set: Treatment Related Leukaemia
Link: https://www.disgenet.org/browser/0/1/0/C2825306
